cell-line-tumor
Homo sapiens, Harmonizome dataset Phosphosite Textmining Biological Term Annotations

Set type: biological term
Association: protein-biological term associations by occurrence of biological term in abstracts of publications describing phosphosite on protein
Measurement: association by text-mining

Genes (1121):
IRS1, CANX, FOXO3, DPYSL2, SNTB2, WAS, TACC3, UGT2B7, AFAP1L2, CAMK4, HNRNPA1, CRK, CD5, JUND, TIAM1, SCRIB, TOPBP1, MOB1B, FAS, EIF3F, CDK2, KCNJ3, CAMK1, STK11, MAP2K5,
FOSL1, WWC1, FLOT2, HJURP, DCK, CCT2, ARHGEF2, KAT7, MARK1, PIAS1, COPS6, ERN1, HAVCR2, NDUFV2, MAP2K2, MARCKSL1, WEE1, AKT1, PIK3R2, ATM, SNCA, FOS, SETMAR, PRKCZ, MAPK1,
IL10RA, HABP4, MARK3, JUN, RPS6, PPP1R14A, PPP1R13L, MAP1LC3A, MAPK14, USF1, CASP1, RPA2, PGR, TGFBR2, RPS6KA3, ACTN4, UBE2I, SPI1, HSPB6, FXYD1, CSNK1D, CHEK1, PTTG1IP, LPXN, CDC37,
RASGRP3, PDHA1, CHKA, TRPV6, RASGRP1, SLC6A3, MSN, ATIC, RCHY1, LAT, LLGL2, WWTR1, PRKCI, EIF4E, CLDN3, CABYR, VDR, RAP1B, PTGES3, CD19, APC, NEUROG1, DNM1L, CD34, AQP5,
GRB10, E2F1, GSK3B, ACLY, MAP3K7, LMNA, LPAR1, IFNGR1, RUNX3, PTPRE, LEPR, PAK3, ENG, DRD1, REM1, SYNJ2, CDK5, MAK, AURKB, PIP5K1C, CSRP2, FOXO4, BRAF, NR5A2, RXRA,
APLP1, TTK, TCF7L2, BTK, BLVRA, PTPN12, SIVA1, RBX1, CDK7, LCK, LRRK2, CKAP2, PTPN2, TTI1, KIT, BCAR1, EEF1A1, GRB7, PLCG2, TRIP6, MAD2L1, ETS2, BRCA2, EZH2, HDAC7,
DNM1, CLASP2, ACACA, P2RY2, P2RY4, KIR3DL1, TPT1, NCOA1, IRF7, IQGAP1, PHB1, HIP1, ZFP36L1, GATA4, TRIM28, BECN1, LIMK2, MYL12B, PPARG, RPLP2, SHC1, LAMTOR5, MMP14, PDCD4, CD74,
HSPB1, NFE2, STARD10, ENPP2, ENAH, MYL9, MAPK8IP1, HMGA2, PDPK1, MED1, RAB24, NFKB1, TAX1BP1, ERBB3, PRKN, CD44, GEM, CSNK1E, MPL, MAP3K14, DCLRE1C, GPSM2, NOXA1, RPS3, LRATD1,
CCDC6, LYN, PELP1, DRD2, RRAD, LILRB2, CFLAR, KRT17, TGFBR3, TOP1, LASP1, IL1R1, STAT2, ATF1, DGKK, PAX3, HNF4A, MYH9, RPS6KB1, CORO1C, ORAI1, DCP1A, SFN, DUSP4, CAV1,
SDC4, EPOR, UPF1, SIRT1, SDC1, APLP2, BLK, SGO1, STAT5A, CDK2AP1, RUNX2, SAV1, ODC1, HSF1, PPARA, PDLIM4, LMNB1, FBXO31, MARCKS, SMARCC2, AP4E1, AKT1S1, BTG2, DAB2IP, GRIA1,
MAP3K5, TAL2, RET, PPP2CA, SLK, ARHGAP24, SREBF2, PPP1R1B, MAP3K3, GYS2, ASCL1, CCR7, PGRMC1, CCND3, ABL1, GLI1, TCF3, KLF5, TP73, PAWR, ITGB1, BMF, CUX1, TNFAIP1, RUNX1,
CCR5, MDM2, POLR2A, BMX, XBP1, HMGB1, ACIN1, H2AX, ITGB3BP, UIMC1, PPP1CA, KIF13B, PARN, MAP3K11, MTOR, PYGB, ARHGDIB, CCNE2, CAPN2, HBEGF, PFKFB2, SGK1, MAPK9, ARAF, KCNIP3,
CD79A, MYBBP1A, TELO2, ZBTB4, MYO5A, TBL1XR1, KHDRBS1, DEPTOR, SMYD3, HSP90AB1, KDR, RDX, AKAP12, THRAP3, NME3, CAPZA1, MCC, STK4, KARS1, BLM, IGFBP2, CD36, NMT1, SMAD1, SMPD1,
CDCA8, PTPRA, HMGA1, SRC, NEDD9, HNRNPU, HNRNPD, MXD1, SYTL1, PRKCB, ABL2, TFAP2A, PNPT1, ZNF420, GAREM1, ILK, BID, PHGDH, GAB1, PTK2B, FLT3, EPHA2, VDAC1, MCL1, CNN3,
NUAK1, BANP, SDHA, SLC10A2, SOCS3, ERG, FOXA2, RALBP1, CBL, NR5A1, MAPK8, SSTR2, GP1BA, PTPN3, MAPKAPK2, CRKL, MAF, ELF4, CAV2, TLN1, PTMA, SRR, MARS1, PPP1CC, CDCA7,
IKBKG, RELA, PHLPP1, PLK4, IRF8, VASP, PLD2, CETN2, KIF2C, MUC1, MKNK2, DAPP1, PDGFRB, IGFBP1, MAPK7, OPRD1, OPTN, MAGEA11, SNAI2, GTF2A1, ETS1, NINL, CHN2, KAT5, PLCG1,
FOXM1, GSK3A, SERPINF1, PARD6A, CDH5, CDK16, ACP1, SIK1, BCL10, HNRNPL, CDC6, RARA, CACNA1H, PAG1, IL22RA1, CFL1, MAF1, YAP1, TCP1, BCR, PRKCE, BRSK2, IRAK1BP1, MITF, CD163L1,
GTF2I, TARDBP, WNK4, BRCA1, ICAM1, POLL, RPLP1, ANTXR1, PLCB3, TSC1, VRK1, STAG2, CA9, COL17A1, LLGL1, KCNB1, CFTR, NOS1, SHOX, ALOX5, ITGB4, ATXN1, ITGB2, KCNA1, HIF1A,
TERT, SMC1A, MAPKAPK5, SIRPA, DOK2, H2BC3, EZR, CSPG4, DOCK1, TFRC, TPD52, LCP2, RPS6KA5, HAS2, MAPKAPK3, PIK3R1, FCGR2C, OPRK1, PTPN11, MAP2K4, SRSF10, SNAPIN, ZC3H12A, BCL2, ESPL1,
DAPK2, HCN2, TNK2, SEC14L2, KRAS, DAB2, ARHGAP5, TNFRSF1B, ESR2, RIGI, PRKDC, APOBEC1, RAB34, CCDC88A, OPRM1, TBX2, CCKBR, ZFP36, USP7, HMGN1, MAPK3, RRAS, H3-3A, MRTFA, SMARCAL1,
FCGR2A, PRKACA, ARPC1B, CDKN1A, SREBF1, BATF, PPP2R5C, RRM2, CTBP2, FADD, RPS6KA1, PRKD1, CREBBP, NFKBIA, ANTXR2, AQP4, IKBKB, CDKN2A, MMP2, ACTN1, PPP2R5A, LEF1, GSTP1, TBL1X, SMAD4,
EIF4B, ATP1A1, PLA2G4A, MAVS, RAF1, STAT5B, PTTG1, UGT1A10, CDCP1, PDGFRA, NME1, FGFR1, FLCN, RGS19, TACSTD2, GAP43, GAB2, TAGLN2, CTNNB1, PDCD5, FHIT, ESRRA, RBM4, AKT2, TH,
CDK3, SLC9A1, UHRF1, LIMK1, CD226, CASP7, ENOSF1, FOXK2, WASF3, CDC25C, EXOSC9, NBN, NFATC4, HCRTR1, BARD1, CYLD, EIF2S1, IRF3, PLK1, ADAM17, DLG1, WNK1, TBCB, STMN1, TAB1,
SYN1, PIN1, LMNB2, APBB2, HSPA5, PRKAR1A, ETV6, INPPL1, THEM4, LATS1, CDCA5, YY1, IGFBP6, SNAP91, MAP2K3, CASP9, PACS1, POU5F1, PGK1, SOX9, MYH10, TNIK, RHOA, YWHAZ, ELF3,
CAD, RBM17, IKBKE, CDKN1C, PPP1R12A, EP300, MAPK10, ARHGEF4, PSMB6, NCOR1, SP3, DNM2, SLC2A2, PRKD2, CCND1, PTK6, TAOK1, CRYAB, CXCR4, RGS14, GLUL, CHAT, BCL2L12, TP63, SMAD9,
IFI16, ITGB5, STK38L, RBL1, MAPK15, PECAM1, COP1, TEX14, ADD3, DCTN1, PA2G4, NREP, EEF2K, NME2, NUTM1, PRKAA2, IRF5, SLITRK1, CUL5, MAP3K8, PTGIR, CENPA, SSTR5, CHEK2, PTTG2,
STAT6, NCOA2, RRN3, JAK1, YWHAB, PPP1R14B, RIPK4, SRSF1, IGF1R, NFIL3, SLC10A1, SIAH2, PRLR, ELK1, CARM1, LIMA1, INSR, INPP5D, NOS3, SMAD3, ESRRG, KLF1, SSH1, SLC1A1, SORBS1,
IL6ST, SMAD5, BMI1, PPP1R12C, DACT1, APEX1, CASP6, BCL2L1, PARD3, CGA, KIF17, DAB1, ROR2, CSRP1, JUP, CAMK2A, PPP1R3F, DEF6, POLDIP3, JAK2, DDR1, SYK, VHL, LDHA, CDH2,
DLC1, CTNND1, SMAD2, DYRK2, CDC25B, MARK2, ZBTB16, MDC1, RALA, CD300A, PRKCD, APLF, TAOK3, NUCLEOLIN, IP6K2, MZF1, CHRNA7, PHLDA1, SPHK1, RALB, ERBB2, PPM1G, ARAP3, SIKE1, CSNK2B,
HDGF, ATN1, TGM2, CASP2, THOP1, AR, NR4A1, HTT, DNER, POU4F1, KLF10, ABCC1, CLSPN, FSCN1, STAT1, WWOX, XRCC1, NCOA3, DDX5, NFKBIB, RAB11FIP3, PAM, SH3PXD2A, MCM2, SRCIN1,
IL9R, SQSTM1, DOK1, TIRAP, HAUS8, SPEN, ARHGAP31, PTEN, GCSAM, ATF4, SNCB, GRIK1, ORC2, RAD18, EGFR, TFPI, PRKCA, CDK11B, PTPN6, RELB, ZAP70, RAG2, KSR1, SH3GL1, USP10,
HNF1A, NIBAN1, BRSK1, MAP2K6, RCAN1, CREM, TSPY1, NKX2-1, TEK, ATF2, DNMT1, SSB, RACK1, CDKN1B, WBP2, TWIST1, FGF2, MYBL2, MYB, DRD3, RICTOR, RB1, WIPF1, KHSRP, RBL2,
RCC1, NCF1, GIT1, CEBPB, EIF2AK3, RORA, BORA, EPHB1, TSC2, PFKFB3, MFN2, CYSLTR1, OSTF1, KRT8, XPA, TERF1, ESR1, POU3F2, CUL3, SERPINA1, ALK, CDC27, NTRK1, CACYBP, CDK1,
LATS2, MEF2C, NR0B2, YES1, POLR1G, PJA2, CCND2, F3, SH3BP2, FES, PRKAA1, CACNA1D, PRC1, ETV1, DYNLL1, PPARGC1A, SPIN1, PKM, MAPRE2, MEP1B, ELAVL1, FBXW7, SPRY2, TOP2A, CCNE1,
STX1A, CD200R1, ARID4A, MYCN, PTK2, SH3PXD2B, HSP90AA1, L1CAM, MAP2K1, HSPA1A, AGAP2, GRB2, PARVA, MVB12A, CDK10, KCNA2, UGT1A7, BRIP1, FOXP3, HRAS, EWSR1, KEAP1, PAK1, GRK2, PTPN1,
IRS2, TUBB, FOXO1, RAN, NOTCH1, IFNAR2, EIF4EBP1, TTC5, GATA3, EIF6, KRT20, ULK1, ITGB7, NEK9, NANOG, IER3, IGFBP5, MAPT, SUGT1, PXN, CTNNA1, HNRNPC, SKI, MET, PBK,
BAX, TNFRSF1A, PLAU, SMPD3, PLN, EIF2B5, TLK1, FLT1, CLDN7, STAMBP, GMNN, APP, TP53, CD37, ABCB1, PGAM1, PPP1R1C, CDH1, BNC1, GFAP, CSNK1A1, NFE2L2, JUNB, RAP1GAP, STAP2,
FLRT1, CSF3R, DAXX, PAK2, NKX3-1, RGS10, ADRB2, ITGA6, ANP32B, AURKAIP1, TUBG1, VIM, VCP, PIK3C2A, PSMB4, PRKRA, RIPK3, STAT3, C5AR1, RPS6KA4, GJA1, PDK1, EEF2, GAPDH, ITGAL,
SP1, MAP9, CENPT, NEK6, PRL, EPAS1, BUB1B, CLTC, PGM1, TUBA1C, PAK4, TRAF2, ANXA2, MME, NPM1, YBX1, RBBP8, RASSF1, FER, KRT18, PIM1, TRIP10, STT3A, E2F3, FYN,
BIK, LRP6, RPTOR, MDM4, STK38, ADD1, PHF8, ATR, TBX21, PCNA, TNS3, CSNK2A1, CELF1, NF2, CDC73, NF1, DBN1, CDC25A, KIF23, FLNA, MTSS1, STC2, STK3, IFNAR1, CTNND2,
FCGR2B, FBXW5, MCTS1, CTBP1, PSEN1, CREB1, RAPGEF1, WDR77, SNAI1, ARFGEF1, CASP8, FBXL2, PAX6, NOS2, PCBP1, RAD17, DAPK1, CHGA, CLIP1, RBM5, CYP19A1, TOPORS, BAZ1B, BCL2L11, OSMR,
FECH, ERBB4, PHF20, RAD52, RIOK2, HSPA9, IL4R, BIRC5, LIG3, ITGB3, LIFR, LCP1, CHUK, STYK1, MYC, EXOC7, AICDA, ABCG2, CTTN, NR3C1, STOML2, ATF7, H2BC15, PDX1, RNF11,
CAT, AKT3, REV3L, URI1, GATA1, REM2, STAR, MST1R, YWHAG, CCAR1, CEACAM1, MKNK1, EIF2AK2, UNG, BAD, VAV3, NR1I2, REL, CARD9, GYS1, MLKL, ING1, IGFBP3, ABI1, GPI,
CEBPA, SFPQ, H3C1, NFKB2, BLNK, PEA15, ARFIP1, MPZ, CSF2RB, PRKG1, DES, CSF1R, EPHA3, NDRG1, XIAP, ANXA1, TAOK2, PMAIP1, KIR2DL1, FANCG, ZFHX3, VAV1, PSMC5, MEN1, TMPO,
SPHK2, MAX, CBX5, NR1D1, SMYD2, FLT4, PRDX1, TGFBR1, DBF4, PML, LGALS3, NDC80, DPYSL3, AURKA, PRKCQ, DCD, BCL6, PEAK1, ARAP1, WT1, AHR
